Organism: Homo sapiens
Source: singleCellBase
Tissue: Heart

Markers, PMID 32403949 (6):
- PARP8 (poly(ADP-ribose) polymerase family member 8)
- SKAP1 (src kinase associated phosphoprotein 1)
- PTPRC (protein tyrosine phosphatase receptor type C)
- SYTL3 (synaptotagmin like 3)
- ARHGAP15 (Rho GTPase activating protein 15)
- CCND3 (cyclin D3)

Markers, PMID 33086873 (2):
- CD7 (CD7 molecule)
- JCHAIN (joining chain of multimeric IgA and IgM)

Cell type: Lymphocyte cells, Heart
Subtypes: Lymphocytes
Papers: Transcriptional and Cellular Diversity of the Human Heart | Cell-Type Transcriptome Atlas of Human Aortic Valves Reveal Cell Heterogeneity and Endothelial to Mesenchymal Transition Involved in Calcific Aortic Valve Disease
